Double-Hit Lymphoma
Homo sapiens, DisGeNET, all sources

UMLS: C4285066
Class: Neoplastic Process

Score 0.1 to 0.3 (3):
BCL2, BCL6, MYC

Score below 0.1, mostly text-mined (21):
IGH BCL3 PLK1 BAX BCL2A1 CD19 CD38 EZH2 MCL1 MME NOS1 NOS2 MAPK3 TP53 XPO1 HDAC9 ABCB6 BRD4 CD274 DNER MIR34A
